TG(18:1(9Z)/20:2n6/20:4(8Z,11Z,14Z,17Z))
Homo sapiens, Harmonizome dataset HMDB Metabolites of Enzymes

Link: http://www.hmdb.ca/metabolites/HMDB50056
Set type: metabolite
Association: protein-metabolite associations by manual literature curation
Measurement: association by literature curation

Genes (34):
MTTP, MOGAT2, CPT1A, DGAT1, CES1, LPL, MOGAT1, APOE, APOA4, CD36, SLC27A1, P4HB, LIPC, LIPG, LIPA, PNPLA4, PNLIPRP2, PLB1, APOA5, CEL, MGLL, LIPE, APOB, CPT1B, LIPF,
APOA1, CETP, APOC3, CPT2, DGAT2, PNLIP, MOGAT3, PNLIPRP1, PNPLA3
